vinyl
Homo sapiens, Harmonizome dataset GeneRIF Biological Term Annotations

Set type: biological term
Association: gene-biological term associations from literature-supported statements describing functions of genes
Measurement: association by literature curation

Genes (14):
- APEX1 (apurinic/apyrimidinic endodeoxyribonuclease 1)
- CCND1 (cyclin D1)
- CDKN1A (cyclin dependent kinase inhibitor 1A)
- CYP2E1 (cytochrome P450 family 2 subfamily E member 1)
- EPHX1 (epoxide hydrolase 1)
- ESR1 (estrogen receptor 1)
- GSTP1 (glutathione S-transferase pi 1)
- KRAS (KRas proto-oncogene, GTPase)
- PARP1 (poly(ADP-ribose) polymerase 1)
- SENP6 (SUMO specific peptidase 6)
- TDG (thymine DNA glycosylase)
- TP53 (tumor protein p53)
- UGT1A6 (UDP glucuronosyltransferase family 1 member A6)
- XRCC1 (X-ray repair cross complementing 1)
